CSF1R (Homo sapiens): relations recorded in MSigDB transcription factor motif sets

CSF1R has its expression controlled by JUN; MYOD1; REL; RELA; REPIN1; TFAP4.